Organism: Homo sapiens
Source: GenCC gene-disease validity submissions

Genes (3):
- HTRA1 (HtrA serine peptidase 1): strong (autosomal dominant, Franklin by Genoox)
- NOTCH1 (notch receptor 1): strong (autosomal dominant, PanelApp Australia) PMID:25132448 PMID:25963545
- TRIM47 (tripartite motif containing 47): limited (autosomal dominant, PanelApp Australia) PMID:35511193

Disease: genetic cerebral small vessel disease
Identifier: MONDO:0018787
